# centronuclear myopathy X-linked

Organism: Caenorhabditis elegans
Source: Alliance of Genome Resources disease annotations
Evidence codes: IEA electronic annotation

A centronuclear myopathy that has material basis in X-linked inheritance of mutations in MTM1 on Xq28.

Associated genes (3):
- mtm-1 (Phosphatidylinositol-3,5-bisphosphate 3-phosphatase mtm-1): implicated via orthology, IEA based on MTM1 (Hsa), YMR1 (Sce), mtm (Dme), mtm1 (Dre)
- mtm-6 (Phosphatidylinositol-3,5-bisphosphate 3-phosphatase MTMR6;phosphatidylinositol-3,5-bisphosphate 3-phosphatase): implicated via orthology, IEA based on YMR1 (Sce)
- mtm-9 (Myotubularin-related protein 9): implicated via orthology, IEA based on YMR1 (Sce)

Identifier: DOID:0111225
Synonyms: CNMX; MTMX; XLCNM; X-linked myotubular myopathies; X-linked myotubular myopathy; XLMTM
Parent terms: is a centronuclear myopathy; is a congenital structural myopathy
